GO term: regulation of neutrophil chemotaxis
Species: Canis lupus familiaris
Database: Gene Ontology annotations
Description: Any process that modulates the frequency, rate, or extent of neutrophil chemotaxis. Neutrophil chemotaxis is the directed movement of a neutrophil cell, the most numerous polymorphonuclear leukocyte found in the blood, in response to an external stimulus, usually an infection or wounding.
Identifier: GO:0090022
Parent terms: is a regulation of granulocyte chemotaxis; is a regulation of neutrophil migration
Regulates: regulates neutrophil chemotaxis
Child terms with annotated genes: positive regulation of neutrophil chemotaxis (12); negative regulation of neutrophil chemotaxis (2)
Aspect: biological process
Evidence codes: IEA electronic annotation

Genes annotated directly (2):
- JAM3 (junctional adhesion molecule 3): involved in, IEA
- BST1 (bone marrow stromal cell antigen 1): involved in, IEA

Further genes annotated to more specific terms (14):
C3AR1, C5AR1, C5AR2, CAMK1D, CCL19, CCL21, CCR7, DAPK2, IL23A, MCU, MOSPD2, RAC2, THBS4, TNFAIP6
